Organism: Homo sapiens
Source: Harmonizome dataset DGIdb Drug Targets 2026
Set type: drug
Association: protein-drug associations by data aggregation and curation
Measurement: association by data aggregation

Genes (8):
- HTR1D (5-hydroxytryptamine receptor 1D)
- HTR1B (5-hydroxytryptamine receptor 1B)
- HTR2B (5-hydroxytryptamine receptor 2B)
- HTR2C (5-hydroxytryptamine receptor 2C)
- HTR2A (5-hydroxytryptamine receptor 2A)
- CYP2C19 (cytochrome P450 family 2 subfamily C member 19)
- CYP1A2 (cytochrome P450 family 1 subfamily A member 2)
- EHMT2 (euchromatic histone lysine methyltransferase 2)

Gene list: CGS-12066
Link: https://dgidb.org/results?searchType=drug&searchTerms=CGS-12066
